# Amyloidosis cerebral

Organism: Homo sapiens
Source: Enrichr library Rare Diseases GeneRIF Gene Lists
Set type: genes associated with a disease
Resource: https://www.ncbi.nlm.nih.gov/gene/about-generif

Genes (157):
A2M, A2ML1, ABCA1, ABCB1, ABCD1, ABCG2, ACE, ACE2, ADIRF, AGER, AIF1, ALDH2, ALG10, ANGPT4, AOC3, APOA1, APOE, APOO, APP, AQP1, AQP10, AQP4, ARC, B4GALT1, BACE1,
BMS1, BRD2, BTN3A2, C12orf57, CA9, CAMK2G, CCDC167, CCDC22, CCND3, CCNY, CD5L, CFP, CH25H, CHI3L1, CLU, CNTFR, COL11A2, COL18A1, COL1A2, COL4A1, COL6A1, COL6A2, CPB2, CR1, CSPG4,
CST3, CST8, CTSD, CYP11B2, CYP2C18, CYP46A1, DAB2, DXO, EFNA3, ENG, ENO2, F13A1, F5, FGB, FGF2, FOCAD, FRS3, FSD1L, FTCD, GATA1, GBA1, GCM1, GHR, GOLGA8A, GP1BA,
GRPR, GSN, GSTO1, HLA-DRA, HSD11B1, HSPB8, IDE, IL1A, IL33, IL6, ITGA2, ITGB3, ITM2B, JAG1, JCAD, KRT8, LINC00654, LINC00687, LOX, LRP1, LRPAP1, MBP, METTL25B, MIR582, MME,
MMP19, MMP2, MMP9, MTHFR, MTPAP, MYO10, MYOCD, MYORG, NOS3, NOTCH3, OCLN, OLR1, P3H3, PCNT, PHF1, PI4KB, PITX3, PLAU, PON1, PRNP, PSEN1, PSEN2, PTMS, PTPN6, PYGB,
RHOA, RRP1, S100B, SERPINA3, SERPINE1, SIGMAR1, SIT1, SLC17A1, SLC18A3, SLC6A12, SMAD3, SNX5, SORL1, SRF, SRPX, SSX1, TAF8, TAPBPL, TFF2, TGFB1, TGM1, TGM2, TIMP3, TMEM217, TNC,
TNFRSF6B, TNXB, TSPAN9, TTR, VEGFA, VWA7, ZRSR2
